GO term: macrophage migration
Species: Mus musculus
Database: Gene Ontology annotations
Description: The orderly movement of a macrophage from one site to another.
Identifier: GO:1905517
Parent terms: is a mononuclear cell migration; is a myeloid leukocyte migration
Child terms with annotated genes: macrophage chemotaxis (18); microglial cell migration (2)
Aspect: biological process
Evidence codes: IDA direct assay; IMP mutant phenotype; ISO sequence orthology

Genes annotated directly (6):
- Cyp4f13 (cytochrome P450, family 4, subfamily f, polypeptide 13): acts upstream of or within, IMP (happens during response to leukotriene B4) PMID:31102955
- Trim55 (tripartite motif-containing 55): acts upstream of or within negative effect, IDA (part of macrophage activation; part of cellular response to lipopolysaccharide; occurs in macrophage) PMID:29435413
- Mcoln2 (mucolipin 2): acts upstream of or within, IMP PMID:26432893
- Ccdc92 (coiled-coil domain containing 92): acts upstream of or within, IMP PMID:36594018
- Ccr2 (C-C motif chemokine receptor 2): involved in, IMP PMID:24806994
- Ror2 (receptor tyrosine kinase-like orphan receptor 2): involved in, ISO

Further genes annotated to more specific terms (20):
Myo9b, Ninj1, Edn2, Mmp2, Cx3cr1, Cklf, Coro1c, Mmp9, Cxcl17, Ccl2, Nup85, Enpp1, Tafa4, Cx3cl1, Gpr35, Prcd, Ccl3, Ednrb, Lgals3, Rpl13a
